Organism: Mus musculus
Source: Alliance of Genome Resources disease annotations
Evidence codes: IEA electronic annotation; TAS traceable author statement

Associated genes (1):
- Gnao1 (guanine nucleotide binding protein, alpha O): implicated, TAS (Gnao1<tm2.1Rneu>) PMID:24700286; TAS (Gnao1<em1Rneu>) PMID:30682176; TAS (Gnao1<tm2Rneu>) PMID:30682176 | implicated via orthology, IEA based on GNAO1 (Hsa), Gαo (Dme), goa-1 (Cel)

Disease: developmental and epileptic encephalopathy 17
A developmental and epileptic encephalopathy characterized by onset in the first weeks or months of life of intractable seizures and very poor psychomotor development that has material basis in heterozygous mutation in the GNAO1 gene on chromosome 16q13.
Identifier: DOID:0080450
Synonyms: DEE17; early infantile epileptic encephalopathy 17; EIEE17
Parent terms: is a early infantile epileptic encephalopathy; is a autosomal dominant disease; is a developmental and epileptic encephalopathy
